Organism: Mus musculus
Source: MSigDB 2026.2.Mm, GO biological process

Members (20):
Foxj1 Irak3 Phlpp1 Ccr7 Cd3e Cd86 Btla Pdcd1 Nr5a2 Il2ra Hmgb1 Ido1 Havcr2 Tnfrsf14 Itch Tgfbr2 Runx1 Foxp3 Cblb Marchf7

Gene set: GOBP_REGULATION_OF_TOLERANCE_INDUCTION
regulation of tolerance induction
Exact source: GO:0002643
